Organism: Caenorhabditis elegans
Source: WormEnrichr library GO Biological Process GeneRIF Predicted zscore
Set type: genes predicted for the term from their co-expression with genes already linked to it

Genes (200):
chd-7, kpc-1, R09E10.5, sma-9, mig-10, lrch-1, lam-2, aex-3, cdh-3, unc-83, vab-3, ten-1, F25F8.1, egl-46, C11E4.6, K09F5.6, gldi-9, cwn-1, hbl-1, max-1, lron-11, dgn-1, ncam-1, Y43F8C.3, ztf-6,
cdh-9, agr-1, blmp-1, syd-2, unc-70, R03H10.2, syd-9, F54C8.6, plx-2, F46H5.4, ttx-1, rig-3, rig-1, zoo-1, mab-20, rga-2, dpy-22, clc-6, rrc-1, ptr-25, nsy-1, syd-1, grdn-1, shn-1, C46C2.2,
cbp-1, F53B3.5, gap-2, unc-53, W01C8.5, jmjd-3.1, scd-1, unc-73, unc-5, dip-2, ebax-1, lin-17, afd-1, sdn-1, cdh-5, hum-4, ajm-1, lin-59, cdh-1, daf-19, tmc-2, madd-2, che-3, wdr-62, cutl-28,
Y64G10A.7, dex-1, mig-6, epi-1, F47G4.4, ddr-1, hlb-1, frm-2, nab-1, vab-10, sup-12, D2005.6, ptrn-1, F43B10.1, vab-15, snf-1, T19C4.1, igcm-3, clec-78, exc-7, ddr-2, zfp-1, ttyh-1, egl-44, lam-1,
aat-3, ced-11, lrk-1, tol-1, myrf-2, zfh-2, F52G3.1, osg-1, ifa-3, fln-2, sma-1, F33G12.6, dlg-1, F10G8.8, Y75B8A.6, spc-1, igcm-1, miz-1, ephx-1, dys-1, slo-1, bam-2, chd-3, atf-2, noah-2,
B0198.3, daf-3, gei-8, let-526, rsf-1, ZK287.1, C02B10.3, Y67D8C.9, noah-1, unc-112, syg-1, rgl-1, rpm-1, lgl-1, set-19, frm-5.1, din-1, sax-3, ncx-3, ceh-20, cam-1, ceh-6, fmi-1, magi-1, unc-44,
atgp-1, ltd-1, zag-1, crb-1, Y39G10AR.11, col-99, toca-1, pha-4, alg-1, syg-2, hst-3.2, apa-2, mig-15, egl-30, nlr-1, chts-1, C06B8.7, egl-19, ldb-1, uig-1, unc-6, fmil-1, set-16, col-76, wdfy-3,
sup-26, gogo-1, clc-8, sup-37, unc-33, klc-2, cnt-2, jac-1, ptp-1, apl-1, F14B4.1, F14B8.5, ptp-3, mig-38, F11D5.1, efn-2, W03G11.4, attf-4, tln-1, T28D6.4, dep-1, gid-2, tag-278, cfi-1, rga-9

Gene list: neuron projection morphogenesis (GO:0048812)
